Organism: Sus scrofa
Source: Gene Ontology annotations
Aspect: biological process
Evidence codes: IEA electronic annotation

Genes annotated directly (1):
- DMTN (dematin actin binding protein): involved in, IEA

GO term: smooth endoplasmic reticulum calcium ion homeostasis
Any process involved in the maintenance of an internal steady state of calcium ions within the smooth endoplasmic reticulum of a cell or between the smooth endoplasmic reticulum and its surroundings.
Identifier: GO:0051563
Synonyms: calcium ion homeostasis in smooth endoplasmic reticulum; calcium ion homeostasis in smooth ER; regulation of calcium ion concentration in smooth endoplasmic reticulum; regulation of calcium ion concentration in smooth ER; regulation of smooth endoplasmic reticulum calcium ion concentration; regulation of smooth ER calcium ion concentration
Parent terms: is a endoplasmic reticulum calcium ion homeostasis
